Absent Estrous Cycle MP:0009009
Mus musculus, Enrichr library MGI Mammalian Phenotype Level 4 2024

Set type: genes associated with a phenotype
Resource: http://www.informatics.jax.org/

Genes (36):
Afp, Atm, Cebpb, Cftr, CGB1, Cyp27b1, Cyp7b1, Egr1, Esr1, Faap100, Fancl, Foxa2, Foxo3, Fshb, Fshr, Gclm, Gnrhr, Irs2, Kiss1, Kiss1r, Lats1, Lepr, Lhcgr, Lhx9, Npc1,
Npr2, Nr2f2, Per1, Per2, Ggt1, Postn, Ptprs, Sirt1, Timp1, Tshr, Vgf
